# resistance to chemicals: increased (amphotericin B | caspofungin)

Organism: Saccharomyces cerevisiae S288C
Source: Saccharomyces Genome Database phenotype annotations

Genes whose perturbation gives this phenotype (2):
- CHS2 (chitin synthase CHS2): overexpression, classical genetics, increased resistance to combined treatment with AmB and CAS relative to wt PMID:39245192
- TLD1 (triglyceride-associated lipolysis regulator TLD1): overexpression, classical genetics, increased resistance to combined treatment with AmB and CAS relative to wt PMID:39245192

Parent terms: is a resistance to chemicals: increased
